Charcot-Marie-Tooth disease axonal type 2S
Danio rerio, Alliance of Genome Resources disease annotations

A Charcot-Marie-Tooth disease type 2 that has material basis in homozygous or compound heterozygous mutation in the IGHMBP2 gene on chromosome 11q13.

Identifier: DOID:0110171
Synonyms: autosomal recessive axonal Charcot-Marie-Tooth type 2S; CHARCOT-MARIE-TOOTH DISEASE, AXONAL, AUTOSOMAL RECESSIVE, TYPE 2S; Charcot-Marie-Tooth disease type 2S; Charcot-Marie-Tooth neuropathy, type 2S; CMT2S
Parent terms: is a Charcot-Marie-Tooth disease type 2; is a autosomal recessive disease
Evidence codes: IEA electronic annotation

Associated genes (1):
- ighmbp2 (immunoglobulin mu DNA binding protein 2): implicated via orthology, IEA based on IGHMBP2 (Hsa), Ighmbp2 (Mmu)
